microRNA set: AGGCCAU
Species: Homo sapiens
Database: miEAA, miRBase Seed family mature

microRNAs (1):
hsa-miR-15a-3p
